DnaB-DnaC-Rep-PriC complex
Escherichia coli K-12, Gene Ontology annotations

A protein-DNA complex consisting of the helicase loading complex DnaB-DnaC, replication restart proteins Rep and PriC, and associated DNA. Involved in the restart of DNA replication after a stalled replication fork has been repaired.

Identifier: GO:1990160
Synonyms: DnaB-DnaC-Rep-PriC preprimosome
Parent terms: is a pre-primosome complex
Aspect: cellular component
Evidence codes: NAS non-traceable author statement

Genes annotated directly (4):
- dnaB (replicative DNA helicase): part of, NAS PMID:15749022
- rep (ATP-dependent DNA helicase Rep): part of, NAS PMID:15749022
- priC (primosomal replication protein N''): part of, NAS PMID:15749022
- dnaC (DNA replication protein DnaC): part of, NAS PMID:15749022
